Set: SK-MES-1
Species: Homo sapiens
Database: Enrichr library DepMap CRISPR GeneDependency CellLines 2023
Set type: genes whose CRISPR knockout reduces the fitness of a cancer cell line
Resource: https://depmap.org/

Genes (200):
ADAT3 ADPGK ADRM1 AHCYL1 ALX3 ANAPC13 ARHGAP11A ARPC2 ASNS B3GNT2 BET1 BRAP C9orf78 CA5A CACNB3 CAD CASC3 CBLL1 CCDC12 CCDC43 CD2BP2 CDC42SE1 CDK6 CEPT1 CIRSR
CNEP1R1 CNOT2 CNOT7 CRACDL CSDE1 CSH2 CTDNEP1 CUL2 CWC25 CYFIP1 DDN DERL1 DIDO1 DNAJA1 DPH1 E2F1 EAF1 EEF1A1 EGFR EGLN1 EHMT2 EIF5B ENO1 FAF2 FANCM
FCGR1A FERMT2 FOSL1 FOXK1 FUBP1 GGT1 GOLGA6L6 GOLGA8N GOLGA8R GPI GRAP GSDMA GSR H2AC7 HAPLN2 HNRNPA1L2 HOXD13 HSF1 IER3IP1 IGLON5 INHBE INTS14 INTS4 ITGAV ITGB5
JMJD6 JUN KDM8 KIF18B KLF16 KMT5B KRTAP5-3 LCE1F LCE2C LEMD2 LMNA LMNB1 MAEA MAP2K7 MED10 MED24 MED25 MED7 MPRIP MRE11 NACA2 NCKAP1 NCOA4 NDUFA13 NDUFB1
NFE2L2 NFYA NKAPD1 NSMCE1 NSMCE2 NUP35 NUP58 OR4C46 OST4 PC PCNP PDCL PNISR POC1A POLR1G PRCC PRPF39 PRUNE1 PTK2 PTTG1 RAB10 RAB6A RANBP1 RBM10 RCOR2
RELA RER1 RGPD4 RNASEK RNF168 RNF40 RPL13A RPL15 RPL21 RPL23A RPL35A RPL36A RPL6 RPL7L1 RPS10 RPS2 RPSA RRN3 SAP130 SCNM1 SCYL1 SHC1 SLC25A38 SLC25A5 SLC33A1
SMARCC2 SMG1 SNRNP48 SNRPD3 SOCS3 SPANXN3 SPATA31A7 SPRR1B SSR2 STAMBP STT3A SUCO TADA3 TAF1D TAPT1 TBC1D10C TCERG1 THRAP3 TIMM8A TIPARP TLN1 TMEM127 TMEM167A TNPO1 TOX4
TPRKB TSC22D2 TSGA10IP TSPYL5 UBA5 UBE2H UBE2S UGCG USE1 VTI1B WDR36 WDR70 WNT1 WWTR1 YEATS2 YIPF5 YPEL1 YTHDF2 YWHAZ ZC3H13 ZFC3H1 ZFP36L1 ZNF593 ZNF638 ZZZ3
